Pathway: Flurbiprofen Action Pathway
Species: Rattus norvegicus
Database: SMPDB, Enrichment Map gene sets
Identifier: SMP0000697
Note: members projected from human orthologs

Genes (25):
- Alox15b (arachidonate 15-lipoxygenase, type B)
- Alox12 (arachidonate 12-lipoxygenase, 12S type)
- Cyp2b2 (cytochrome P450, family 2, subfamily b, polypeptide 2)
- Cyp2e1 (cytochrome P450, family 2, subfamily e, polypeptide 1)
- Ltc4s (leukotriene C4 synthase)
- Prxl2b (peroxiredoxin like 2B)
- Cyp2j4 (cytochrome P450, family 2, subfamily j, polypeptide 4)
- Cyp4f4 (cytochrome P450, family 4, subfamily f, polypeptide 4)
- Cyp4f17 (cytochrome P450, family 4, subfamily f, polypeptide 17)
- Ephx2 (epoxide hydrolase 2)
- Cyp4f18 (cytochrome P450, family 4, subfamily f, polypeptide 18)
- Akr1c3 (aldo-keto reductase family 1, member C3)
- Ptgs1 (prostaglandin-endoperoxide synthase 1)
- Ptgis (prostaglandin I2 synthase)
- Alox12b (arachidonate 12-lipoxygenase, 12R type)
- Ptgs2 (prostaglandin-endoperoxide synthase 2)
- Gpx1 (glutathione peroxidase 1)
- Alox15 (arachidonate 15-lipoxygenase)
- Tbxas1 (thromboxane A synthase 1)
- Ptgds (prostaglandin D2 synthase)
- Ptges (prostaglandin E synthase)
- Cbr1 (carbonyl reductase 1)
- Lta4h (leukotriene A4 hydrolase)
- Alox5 (arachidonate 5-lipoxygenase)
- Cyp2u1 (cytochrome P450, family 2, subfamily u, polypeptide 1)
